Organism: Caenorhabditis elegans
Source: Gene Ontology annotations
Aspect: cellular component
Evidence codes: IBA biological aspect of ancestor; IDA direct assay; IMP mutant phenotype

Genes annotated directly (1):
- tom-1 (Lethal giant larvae homologue 2 domain-containing protein;V-SNARE coiled-coil homology domain-containing protein): is active in, IDA PMID:16895441; IMP PMID:16895441

Genes annotated directly: is active in, IBA (6):
lgc-38, lgc-35, exp-1, gab-1, lgc-34, lgc-43

GO term: GABA-ergic synapse
A synapse that uses GABA as a neurotransmitter. These synapses are typically inhibitory.
Identifier: GO:0098982
Parent terms: is a synapse
